CYP11B1 (Homo sapiens): relations recorded in curated interaction databases

CYP11B1 interacts with CIT (BioGRID) [PMID 31586073]; CYP11B2 (HPRD) [PMID 10411633]; KIF14 (BioGRID) [PMID 31586073].